Set: negative regulation of growth
Species: Homo sapiens
Database: Harmonizome dataset GO Biological Process Annotations 2023
Description: Any process that stops, prevents or reduces the rate or extent of growth, the increase in size or mass of all or part of an organism. (Gene Ontology, GO_0045926)
Link: http://amigo.geneontology.org/amigo/term/GO_0045926
Set type: biological process
Association: gene-biological process associations from curated gene annotations
Measurement: association by literature curation

Genes (125):
- ACVR1B (activin A receptor type 1B)
- ACVRL1 (activin A receptor like type 1)
- ADAM15 (ADAM metallopeptidase domain 15)
- AGTR2 (angiotensin II receptor type 2)
- ALOX15B (arachidonate 15-lipoxygenase type B)
- BCL6 (BCL6 transcription repressor)
- BMP10 (bone morphogenetic protein 10)
- BMPR2 (bone morphogenetic protein receptor type 2)
- BRCA1 (BRCA1 DNA repair associated)
- BST2 (bone marrow stromal cell antigen 2)
- BTG1 (BTG anti-proliferation factor 1)
- CAPRIN2 (caprin family member 2)
- CCAR2 (cell cycle and apoptosis regulator 2)
- CCDC85B (coiled-coil domain containing 85B)
- CCN3 (cellular communication network factor 3)
- CDA (cytidine deaminase)
- CDKN1A (cyclin dependent kinase inhibitor 1A)
- CDKN1B (cyclin dependent kinase inhibitor 1B)
- CDKN2A (cyclin dependent kinase inhibitor 2A)
- CDKN2AIP (CDKN2A interacting protein)
- CDKN2C (cyclin dependent kinase inhibitor 2C)
- CDKN2D (cyclin dependent kinase inhibitor 2D)
- CGRRF1 (cell growth regulator with ring finger domain 1)
- CRLF3 (cytokine receptor like factor 3)
- CYP27B1 (cytochrome P450 family 27 subfamily B member 1)
- DACT3 (dishevelled binding antagonist of beta catenin 3)
- DCBLD2 (discoidin, CUB and LCCL domain containing 2)
- DCSTAMP (dendrocyte expressed seven transmembrane protein)
- DCUN1D3 (defective in cullin neddylation 1 domain containing 3)
- DDX3X (DEAD-box helicase 3 X-linked)
- DNAJB2 (DnaJ heat shock protein family (Hsp40) member B2)
- EI24 (EI24 autophagy associated transmembrane protein)
- ENO1 (enolase 1)
- ENPP1 (ectonucleotide pyrophosphatase/phosphodiesterase 1)
- ESR2 (estrogen receptor 2)
- FBP1 (fructose-bisphosphatase 1)
- FGFR3 (fibroblast growth factor receptor 3)
- FHL1 (four and a half LIM domains 1)
- FLCN (folliculin)
- FRZB (frizzled related protein)
- GDF2 (growth differentiation factor 2)
- GJA1 (gap junction protein alpha 1)
- GNG4 (G protein subunit gamma 4)
- HNF4A (hepatocyte nuclear factor 4 alpha)
- HSPA1A (heat shock protein family A (Hsp70) member 1A)
- HSPA1B (heat shock protein family A (Hsp70) member 1B)
- HYAL1 (hyaluronidase 1)
- HYAL2 (hyaluronidase 2)
- ING1 (inhibitor of growth family member 1)
- ING4 (inhibitor of growth family member 4)
- ING5 (inhibitor of growth family member 5)
- INHBA (inhibin subunit beta A)
- IP6K2 (inositol hexakisphosphate kinase 2)
- JADE1 (jade family PHD finger 1)
- MINAR1 (membrane integral NOTCH2 associated receptor 1)
- MSX1 (msh homeobox 1)
- MT1A (metallothionein 1A)
- MT1B (metallothionein 1B)
- MT1E (metallothionein 1E)
- MT1F (metallothionein 1F)
- MT1G (metallothionein 1G)
- MT1H (metallothionein 1H)
- MT1L (metallothionein 1L (pseudogene))
- MT1M (metallothionein 1M)
- MT1X (metallothionein 1X)
- MT2A (metallothionein 2A)
- MT3 (metallothionein 3)
- MUL1 (mitochondrial E3 ubiquitin protein ligase 1)
- MYL2 (myosin light chain 2)
- NAIF1 (nuclear apoptosis inducing factor 1)
- NDRG3 (NDRG family member 3)
- NDUFA13 (NADH:ubiquinone oxidoreductase subunit A13)
- NDUFS3 (NADH:ubiquinone oxidoreductase core subunit S3)
- NME6 (NME/NM23 nucleoside diphosphate kinase 6)
- NPPB (natriuretic peptide B)
- NPR1 (natriuretic peptide receptor 1)
- NRG1 (neuregulin 1)
- OSGIN1 (oxidative stress induced growth inhibitor 1)
- OSGIN2 (oxidative stress induced growth inhibitor family member 2)
- PHB1 (prohibitin 1)
- PML (PML nuclear body scaffold)
- PNPT1 (polyribonucleotide nucleotidyltransferase 1)
- PPP1R9B (protein phosphatase 1 regulatory subunit 9B)
- PPP2CA (protein phosphatase 2 catalytic subunit alpha)
- PPP2R1A (protein phosphatase 2 scaffold subunit Aalpha)
- PPT1 (palmitoyl-protein thioesterase 1)
- PRDM11 (PR/SET domain 11)
- PSRC1 (proline and serine rich coiled-coil 1)
- PTPRJ (protein tyrosine phosphatase receptor type J)
- RACK1 (receptor for activated C kinase 1)
- RB1 (RB transcriptional corepressor 1)
- RBBP7 (RB binding protein 7, chromatin remodeling factor)
- RERG (RAS like estrogen regulated growth inhibitor)
- RTN4 (reticulon 4)
- SCGB3A1 (secretoglobin family 3A member 1)
- SERTAD2 (SERTA domain containing 2)
- SERTAD3 (SERTA domain containing 3)
- SESN2 (sestrin 2)
- SFRP1 (secreted frizzled related protein 1)
- SFRP2 (secreted frizzled related protein 2)
- SH3BP4 (SH3 domain binding protein 4)
- SIPA1 (signal-induced proliferation-associated 1)
- SIRT1 (sirtuin 1)
- SLIT1 (slit guidance ligand 1)
- SLIT2 (slit guidance ligand 2)
- SMAD3 (SMAD family member 3)
- SMAD4 (SMAD family member 4)
- SMARCA2 (SWI/SNF related BAF chromatin remodeling complex subunit ATPase 2)
- SMARCA4 (SWI/SNF related BAF chromatin remodeling complex subunit ATPase 4)
- SOX17 (SRY-box transcription factor 17)
- SPHK2 (sphingosine kinase 2)
- ST20 (suppressor of tumorigenicity 20)
- ST7L (suppression of tumorigenicity 7 like)
- STK11 (serine/threonine kinase 11)
- TCHP (trichoplein keratin filament binding)
- TGFB1 (transforming growth factor beta 1)
- TGFB2 (transforming growth factor beta 2)
- TMPRSS4 (transmembrane serine protease 4)
- TP53 (tumor protein p53)
- TP53TG5 (TP53 target 5)
- TSPYL2 (TSPY like 2)
- VGLL4 (vestigial like family member 4)
- WFDC1 (WAP four-disulfide core domain 1)
- WNT11 (Wnt family member 11)
- WT1 (WT1 transcription factor)
